Relations of Homo sapiens NHSL3 in curated interaction databases, through Pathway Commons

NHSL3 interacts with ABI1 (IntAct/BioGRID) [PMID 26496610, 31980649, 33961781]; ABI2 (IntAct/BioGRID) [PMID 28514442, 33961781]; ACE2 (BioGRID) [PMID 34709727]; ACTB (BioGRID) [PMID 34079125]; ACTG1 (BioGRID) [PMID 35271311]; AFDN (BioGRID) [PMID 33961781]; ANAPC15 (BioGRID) [PMID 33961781]; ANKRD50 (BioGRID) [PMID 33961781]; ARHGAP12 (BioGRID) [PMID 33961781]; ARHGAP26 (BioGRID) [PMID 33961781]; ASAP1 (BioGRID) [PMID 33961781]; ASAP2 (BioGRID) [PMID 33961781]; BAIAP2 (IntAct/BioGRID) [PMID 26186194, 26496610, 28514442, 33961781, 35271311]; BAIAP2L1 (BioGRID) [PMID 33961781]; BMP4 (BioGRID) [PMID 27684187]; BRK1 (BioGRID) [PMID 33961781]; C11orf52 (BioGRID) [PMID 34079125]; C1QBP (BioGRID) [PMID 33961781]; CAV1 (BioGRID) [PMID 34079125]; CCDC61 (IntAct) [PMID 31789463]; CDC42 (BioGRID) [PMID 31871319]; CDH1 (BioGRID) [PMID 25468996]; CFTR (IntAct) [PMID 31324722, 36012204]; CHCHD2 (BioGRID) [PMID 33961781]; CSNK1G3 (BioGRID) [PMID 35271311].
NHSL3 interacts with CTDP1 (IntAct/BioGRID) [PMID 31240132]; CYFIP1 (BioGRID) [PMID 33961781]; CYFIP2 (BioGRID) [PMID 33961781]; DHPS (BioGRID) [PMID 33961781]; ENAH (BioGRID) [PMID 33961781]; ESR1 (IntAct/BioGRID) [PMID 31527615]; EVL (BioGRID) [PMID 33961781]; FAAP100 (BioGRID) [PMID 33961781]; FGFR1 (IntAct/BioGRID) [PMID 35384245]; FGFR4 (IntAct/BioGRID) [PMID 35384245]; FLOT1 (BioGRID) [PMID 34079125]; GNL2 (BioGRID) [PMID 33961781]; H2AX (BioGRID) [PMID 33961781]; HNRNPL (BioGRID) [PMID 28611215]; HRAS (BioGRID) [PMID 30442766, 30639242]; ITIH6 (BioGRID) [PMID 33961781]; KCNE3 (BioGRID) [PMID 33961781]; KCNK3 (IntAct) [PMID 36012204]; KHDRBS2 (BioGRID) [PMID 33961781]; KRAS (IntAct/BioGRID) [PMID 30194290, 30442766, 34079125]; LAMP1 (BioGRID) [PMID 34079125]; LCK (BioGRID) [PMID 34079125]; LYN (BioGRID) [PMID 34079125]; MAK16 (BioGRID) [PMID 33961781]; MARCKS (BioGRID) [PMID 34079125].
NHSL3 interacts with MMGT1 (IntAct/BioGRID) [PMID 26496610]; MOB4 (BioGRID) [PMID 37536630]; NCK1 (BioGRID) [PMID 21988832, 33961781]; NCK2 (IntAct/BioGRID) [PMID 26186194, 28514442, 33961781]; NCKAP1 (BioGRID) [PMID 33961781, 35271311]; NHS (BioGRID) [PMID 33961781]; NHSL1 (BioGRID) [PMID 33961781]; NIP7 (BioGRID) [PMID 33961781]; NMNAT1 (BioGRID) [PMID 33961781]; NPM3 (BioGRID) [PMID 33961781]; NRAS (IntAct/BioGRID) [PMID 30194290, 30442766]; NSA2 (BioGRID) [PMID 33961781]; OCLN (BioGRID) [PMID 34079125]; PCNA (IntAct/BioGRID) [PMID 26496610]; PFN1 (BioGRID) [PMID 35271311]; PKMYT1 (BioGRID) [PMID 35271311]; PLCG1 (BioGRID) [PMID 33961781]; POLR1A (IntAct/BioGRID) [PMID 26496610]; PPAN (BioGRID) [PMID 33961781]; PPP1R13L (BioGRID) [PMID 33961781]; PPP2R2D (BioGRID) [PMID 33961781]; PUM3 (BioGRID) [PMID 33961781]; RAB35 (BioGRID) [PMID 34079125]; RAC1 (BioGRID) [PMID 31871319]; RAC2 (BioGRID) [PMID 31871319].
NHSL3 interacts with RAC3 (BioGRID) [PMID 31871319]; RBM8A (BioGRID) [PMID 35271311]; RHOA (BioGRID) [PMID 31871319]; RHOB (BioGRID) [PMID 34079125]; RHOD (BioGRID) [PMID 31871319]; RHOF (BioGRID) [PMID 31871319]; RHOJ (BioGRID) [PMID 31871319]; RNF43 (BioGRID) [PMID 34702444]; RPL26L1 (BioGRID) [PMID 33961781]; RPSA2 (BioGRID) [PMID 33961781]; RRS1 (BioGRID) [PMID 33961781]; SET (BioGRID) [PMID 33961781]; SFN (IntAct/BioGRID) [PMID 36931259]; SFRP1 (BioGRID) [PMID 21988832]; SH3KBP1 (BioGRID) [PMID 19531213]; SLMAP (IntAct/BioGRID) [PMID 24255178, 33961781]; SMAD3 (BIND) [PMID 15231748]; SORBS3 (BioGRID) [PMID 33961781]; SRP68 (BioGRID) [PMID 35271311]; STRN (BioGRID) [PMID 33961781]; TACC3 (BioGRID) [PMID 33961781]; THOC5 (IntAct/BioGRID) [PMID 26496610]; TOP3B (BioGRID) [PMID 35748872]; TRIM25 (BioGRID) [PMID 29117863]; UBE2O (BioGRID) [PMID 33961781, 34921745].
NHSL3 interacts with VASP (BioGRID) [PMID 33961781, 34079125]; WASF1 (BioGRID) [PMID 33961781, 35271311]; WASF2 (BioGRID) [PMID 33961781, 35271311]; WASF3 (BioGRID) [PMID 33961781]; WWOX (BioGRID) [PMID 24550385]; WWP2 (BioGRID) [PMID 31048545]; YWHAB (IntAct/BioGRID) [PMID 36931259]; YWHAE (IntAct/BioGRID) [PMID 36931259]; YWHAG (IntAct/BioGRID) [PMID 28514442, 33961781, 36931259]; YWHAH (IntAct/BioGRID) [PMID 36931259]; YWHAQ (IntAct/BioGRID) [PMID 36931259]; YWHAZ (IntAct/BioGRID) [PMID 36931259]; ZRANB1 (BioGRID) [PMID 35944360].